GULP1
Homo sapiens, miEAA, miRTarBase mature

microRNAs (20):
- hsa-miR-1277-5p
- hsa-miR-153-3p
- hsa-miR-190a-3p
- hsa-miR-192-5p
- hsa-miR-215-5p
- hsa-miR-25-3p
- hsa-miR-32-5p
- hsa-miR-335-5p
- hsa-miR-3606-5p
- hsa-miR-363-3p
- hsa-miR-367-3p
- hsa-miR-3685
- hsa-miR-384
- hsa-miR-448
- hsa-miR-5011-5p
- hsa-miR-5571-3p
- hsa-miR-627-3p
- hsa-miR-7975
- hsa-miR-92a-3p
- hsa-miR-92b-3p
